Organism: Homo sapiens
Source: miEAA, KEGG mature (part 2 of 2)

microRNAs, continued:
hsa-miR-1236-3p hsa-miR-4691-3p hsa-miR-6845-5p hsa-miR-5002-3p hsa-miR-1184 hsa-miR-629-3p hsa-miR-186-3p hsa-miR-18b-3p hsa-miR-3124-3p hsa-miR-301b-3p hsa-miR-128-1-5p hsa-miR-4671-3p hsa-miR-181b-5p hsa-miR-105-5p hsa-miR-1910-5p hsa-miR-4254 hsa-miR-7106-3p hsa-miR-3690 hsa-miR-510-5p hsa-miR-331-5p hsa-miR-7156-5p hsa-miR-494-3p hsa-miR-3187-5p hsa-miR-6770-3p hsa-miR-4251
hsa-miR-4749-5p hsa-miR-302c-5p hsa-miR-4252 hsa-miR-5004-3p hsa-miR-6738-3p hsa-miR-4659b-5p hsa-miR-433-3p hsa-miR-576-5p hsa-miR-6829-3p hsa-miR-548ae-5p hsa-miR-6499-3p hsa-miR-4695-3p hsa-miR-4418 hsa-miR-548e-5p hsa-miR-6764-3p hsa-miR-3945 hsa-miR-4633-3p hsa-miR-455-3p hsa-miR-3126-5p hsa-miR-508-5p hsa-miR-449c-5p hsa-miR-4789-3p hsa-miR-23b-3p hsa-miR-4796-3p hsa-miR-5186
hsa-miR-4701-3p hsa-miR-6502-3p hsa-miR-3065-5p hsa-miR-570-3p hsa-miR-7152-3p hsa-miR-6809-3p hsa-miR-642b-5p hsa-miR-5681a hsa-miR-4422 hsa-miR-3605-5p hsa-miR-887-5p hsa-miR-3689b-3p hsa-miR-4714-3p hsa-miR-548ah-3p hsa-miR-4682 hsa-miR-4445-5p hsa-miR-5006-5p hsa-miR-196a-5p hsa-miR-3145-3p hsa-miR-10a-3p hsa-miR-1250-3p hsa-miR-155-5p hsa-miR-377-5p hsa-miR-6511b-5p hsa-miR-1179
hsa-miR-544b hsa-miR-6729-3p hsa-miR-4679 hsa-miR-3914 hsa-miR-8074 hsa-miR-5089-5p hsa-miR-6800-3p hsa-miR-4467 hsa-miR-5193 hsa-miR-4755-5p hsa-miR-140-3p hsa-miR-588 hsa-miR-3617-3p hsa-miR-513b-5p hsa-miR-3187-3p hsa-miR-522-3p hsa-miR-200a-3p hsa-miR-3122 hsa-miR-374b-3p hsa-miR-4751 hsa-miR-6072 hsa-miR-6834-3p hsa-miR-7159-3p hsa-miR-3664-3p hsa-miR-1229-3p
hsa-miR-7705 hsa-miR-4703-3p hsa-miR-130b-3p hsa-miR-6779-5p hsa-miR-548d-3p hsa-miR-5047 hsa-miR-365a-5p hsa-miR-3183 hsa-miR-548a-5p hsa-miR-516b-3p hsa-miR-4525 hsa-miR-8072 hsa-miR-498-5p hsa-miR-6883-5p hsa-miR-377-3p hsa-miR-125a-5p hsa-miR-6787-5p hsa-miR-4723-3p hsa-miR-5583-5p hsa-miR-490-3p hsa-miR-3116 hsa-miR-596 hsa-miR-4718 hsa-miR-548ax hsa-miR-342-5p
hsa-miR-381-3p hsa-miR-3189-5p hsa-miR-4487 hsa-miR-365a-3p hsa-miR-556-5p hsa-miR-4784 hsa-miR-297 hsa-miR-23a-3p hsa-miR-548x-5p hsa-miR-383-5p hsa-miR-412-3p hsa-miR-6515-3p hsa-miR-4707-3p hsa-miR-516a-3p hsa-miR-4645-5p hsa-miR-1912-3p hsa-miR-191-5p hsa-miR-8063 hsa-let-7f-1-3p hsa-miR-548az-5p hsa-miR-4276 hsa-miR-4786-5p hsa-miR-19b-3p hsa-miR-7153-5p hsa-miR-339-5p
hsa-miR-4726-5p hsa-miR-548w hsa-miR-764 hsa-miR-1-5p hsa-miR-3194-5p hsa-miR-509-3-5p hsa-miR-26a-1-3p hsa-miR-4482-5p hsa-miR-375-3p hsa-miR-152-3p hsa-miR-208b-5p hsa-miR-3662 hsa-miR-519a-3p hsa-miR-4762-3p hsa-miR-4500 hsa-miR-378a-3p hsa-miR-200c-3p hsa-miR-2115-3p hsa-miR-579-3p hsa-miR-4735-5p hsa-miR-1271-3p hsa-miR-510-3p hsa-miR-6511b-3p hsa-miR-1275 hsa-miR-214-3p
hsa-miR-4782-3p hsa-miR-1306-5p hsa-miR-6821-3p hsa-miR-6785-5p hsa-miR-558 hsa-miR-4799-3p hsa-miR-128-3p hsa-miR-1225-3p hsa-miR-4685-3p hsa-miR-8067 hsa-miR-4291 hsa-miR-106a-5p hsa-miR-4780 hsa-miR-455-5p hsa-miR-4793-5p hsa-miR-4692 hsa-miR-202-5p hsa-miR-876-3p hsa-miR-6855-5p hsa-miR-4273 hsa-miR-4676-3p hsa-miR-25-5p hsa-miR-3199 hsa-miR-3910 hsa-miR-148a-5p
hsa-miR-6844 hsa-miR-6860 hsa-miR-6853-5p hsa-miR-7158-3p hsa-miR-4791 hsa-miR-4754 hsa-miR-769-5p hsa-miR-4522 hsa-miR-18b-5p hsa-miR-4670-5p hsa-miR-6513-5p hsa-miR-6849-3p hsa-miR-4524b-3p hsa-miR-4300 hsa-miR-4643 hsa-miR-6798-5p hsa-miR-6716-5p hsa-miR-6873-5p hsa-miR-6869-5p hsa-miR-4774-5p hsa-miR-6506-5p hsa-miR-5001-5p hsa-miR-1224-5p hsa-miR-1288-3p hsa-miR-3163
hsa-miR-206 hsa-miR-4776-3p hsa-miR-1911-5p hsa-miR-3920 hsa-miR-3977 hsa-miR-214-5p hsa-miR-33b-5p hsa-miR-8082 hsa-miR-6842-5p hsa-miR-525-5p hsa-miR-4673 hsa-miR-27a-3p hsa-miR-6726-5p hsa-miR-6891-3p hsa-miR-6866-3p hsa-miR-6758-5p hsa-miR-7111-5p hsa-miR-1304-5p hsa-miR-6847-3p hsa-miR-4508 hsa-miR-4691-5p hsa-miR-3125 hsa-miR-4768-5p hsa-miR-1470 hsa-miR-1286
hsa-miR-646 hsa-miR-1911-3p hsa-miR-4510 hsa-miR-1909-3p hsa-miR-527 hsa-miR-29a-5p hsa-miR-1301-3p hsa-miR-548q hsa-miR-541-3p hsa-miR-6744-3p hsa-miR-3612 hsa-miR-7110-3p hsa-miR-561-3p hsa-miR-4712-3p hsa-miR-188-5p hsa-miR-2053 hsa-miR-6877-3p hsa-miR-1288-5p hsa-miR-6715b-3p hsa-miR-133b hsa-miR-3151-5p hsa-miR-4659b-3p hsa-miR-5588-3p hsa-miR-6509-5p hsa-miR-4662a-5p
hsa-miR-3154 hsa-miR-8066 hsa-miR-493-5p hsa-miR-5591-3p hsa-miR-3672 hsa-miR-199a-3p hsa-let-7i-5p hsa-miR-520d-3p hsa-miR-4802-3p hsa-miR-122b-5p hsa-miR-6754-3p hsa-miR-5092 hsa-miR-3140-3p hsa-miR-218-1-3p hsa-miR-5093 hsa-miR-6883-3p hsa-miR-3158-5p hsa-miR-4747-5p hsa-miR-505-5p hsa-miR-5001-3p hsa-miR-6887-3p hsa-miR-448 hsa-miR-4706 hsa-miR-7111-3p hsa-miR-6731-5p
hsa-miR-187-5p hsa-miR-127-3p hsa-miR-4680-3p hsa-miR-5007-3p hsa-miR-6872-5p hsa-miR-9-3p hsa-miR-523-5p hsa-miR-6783-3p hsa-miR-4266 hsa-miR-585-3p hsa-miR-6875-3p hsa-miR-34a-5p hsa-miR-612 hsa-miR-3192-3p hsa-miR-1226-3p hsa-miR-761 hsa-miR-8054 hsa-miR-3692-3p hsa-miR-3129-5p hsa-miR-3117-5p hsa-miR-5008-5p hsa-miR-6077 hsa-miR-6753-5p hsa-miR-3691-3p hsa-miR-1183
hsa-miR-378a-5p hsa-miR-3674 hsa-miR-5683 hsa-miR-5011-3p hsa-miR-550a-5p hsa-miR-3975 hsa-miR-490-5p hsa-miR-3150b-3p hsa-miR-1261 hsa-miR-758-3p hsa-miR-4640-5p hsa-miR-4477a hsa-miR-6861-5p hsa-miR-4786-3p hsa-miR-6780a-5p hsa-miR-6763-5p hsa-miR-660-5p hsa-miR-125a-3p hsa-miR-4736 hsa-miR-183-5p hsa-miR-625-5p hsa-miR-581 hsa-miR-4476 hsa-miR-520g-5p hsa-miR-939-3p
hsa-miR-130a-5p hsa-miR-3198 hsa-miR-218-5p hsa-miR-6722-5p hsa-miR-146b-5p hsa-miR-6508-3p hsa-miR-370-3p hsa-miR-6834-5p hsa-miR-153-5p hsa-miR-6502-5p hsa-miR-6720-5p hsa-miR-4781-5p hsa-miR-181a-2-3p hsa-miR-7113-3p hsa-miR-372-5p hsa-miR-4506 hsa-miR-3135b hsa-miR-376a-3p hsa-miR-6893-5p hsa-miR-548c-5p hsa-miR-514a-3p hsa-miR-296-3p hsa-miR-6756-3p hsa-miR-222-5p hsa-miR-200b-5p
hsa-miR-5699-5p hsa-miR-6832-5p hsa-miR-644a hsa-miR-658 hsa-miR-4713-5p hsa-miR-569 hsa-miR-4490 hsa-miR-4480 hsa-miR-6802-5p hsa-miR-4319 hsa-miR-548ap-5p hsa-miR-6792-3p hsa-miR-6817-3p hsa-miR-3665 hsa-miR-485-5p hsa-miR-23c hsa-miR-6846-3p hsa-miR-1973 hsa-miR-6742-5p hsa-miR-124-3p hsa-miR-3180-5p hsa-miR-1287-3p hsa-miR-548l hsa-miR-4722-3p hsa-miR-4778-5p
hsa-miR-1-3p hsa-miR-4295 hsa-miR-450a-1-3p hsa-miR-5187-5p hsa-miR-3972 hsa-miR-892c-3p hsa-miR-3606-3p hsa-miR-7112-5p hsa-miR-3928-3p hsa-miR-3616-5p hsa-miR-1245a hsa-miR-6129 hsa-miR-26a-5p hsa-miR-3680-3p hsa-miR-3185 hsa-miR-34c-5p hsa-miR-1207-5p hsa-miR-6717-5p hsa-miR-6165 hsa-miR-648 hsa-miR-6769b-5p hsa-miR-3134 hsa-miR-20b-5p hsa-miR-1914-5p hsa-miR-619-5p
hsa-miR-4726-3p hsa-miR-6815-3p hsa-miR-3679-5p hsa-miR-34a-3p hsa-miR-4470 hsa-miR-4738-3p hsa-miR-642a-3p hsa-miR-92a-2-5p hsa-miR-193a-5p hsa-miR-641 hsa-miR-1208 hsa-miR-6772-3p hsa-miR-300 hsa-miR-3916 hsa-miR-449b-3p hsa-miR-4766-5p hsa-miR-548aa hsa-miR-514b-3p hsa-miR-1268a hsa-miR-4420 hsa-miR-542-3p hsa-miR-496 hsa-miR-6131 hsa-miR-589-3p hsa-miR-5684
hsa-miR-4284 hsa-miR-6810-5p hsa-miR-4743-5p hsa-miR-138-5p hsa-miR-1252-3p hsa-miR-3928-5p hsa-miR-4795-5p hsa-miR-4514 hsa-miR-3938 hsa-miR-424-5p hsa-miR-576-3p hsa-miR-548aq-3p hsa-miR-6895-5p hsa-miR-5587-5p hsa-miR-2113 hsa-miR-6741-3p hsa-miR-4481 hsa-miR-7162-3p hsa-miR-134-5p hsa-miR-520b-3p hsa-miR-27b-3p hsa-miR-6507-3p hsa-miR-3664-5p hsa-miR-6734-3p hsa-miR-7160-5p
hsa-miR-6764-5p hsa-miR-6748-3p hsa-miR-6760-5p hsa-miR-605-5p hsa-miR-3619-5p hsa-miR-6891-5p hsa-miR-1264 hsa-miR-654-5p hsa-miR-4540 hsa-miR-6734-5p hsa-miR-3180 hsa-miR-1247-3p hsa-miR-548ar-3p hsa-miR-4302 hsa-miR-100-5p hsa-miR-3678-3p hsa-miR-885-3p hsa-miR-1262 hsa-miR-139-5p hsa-miR-374b-5p hsa-miR-7975 hsa-miR-320c hsa-miR-7154-3p hsa-miR-4632-3p hsa-miR-4488
hsa-miR-664a-3p hsa-miR-550a-3-5p hsa-miR-548ae-3p hsa-miR-708-5p hsa-miR-6867-5p hsa-miR-130b-5p hsa-miR-512-3p hsa-miR-5692a hsa-miR-1253 hsa-miR-6780a-3p hsa-miR-6864-5p hsa-miR-3621 hsa-miR-548at-5p hsa-miR-9-5p hsa-miR-4693-3p hsa-miR-18a-5p hsa-miR-2116-3p hsa-miR-511-5p hsa-miR-500a-3p hsa-miR-4720-3p hsa-miR-6868-3p hsa-miR-1197 hsa-miR-371b-3p hsa-miR-4477b hsa-miR-4290
hsa-miR-5580-3p hsa-miR-920 hsa-miR-506-3p hsa-miR-4695-5p hsa-miR-3120-5p hsa-miR-6781-5p hsa-miR-2277-3p hsa-miR-4297 hsa-miR-4493 hsa-miR-7515 hsa-miR-4498 hsa-miR-1178-5p hsa-miR-7114-5p hsa-miR-655-3p hsa-miR-548aj-3p hsa-miR-5000-3p hsa-miR-5699-3p hsa-miR-7973 hsa-miR-3166 hsa-miR-7844-5p hsa-miR-1303 hsa-miR-452-3p hsa-miR-103b hsa-miR-564 hsa-miR-34c-3p
hsa-miR-298 hsa-miR-7976 hsa-miR-548x-3p hsa-miR-1257 hsa-miR-6511a-5p hsa-miR-219b-3p hsa-miR-31-3p hsa-miR-526b-5p hsa-miR-2861 hsa-miR-409-5p hsa-miR-519b-3p hsa-miR-28-5p hsa-miR-10a-5p hsa-miR-625-3p hsa-miR-8057 hsa-miR-19a-3p hsa-miR-4517 hsa-miR-2681-5p hsa-miR-1295b-5p hsa-miR-330-3p hsa-miR-548t-5p hsa-miR-3918 hsa-miR-584-5p hsa-miR-3200-5p hsa-miR-30e-3p
hsa-miR-199a-5p hsa-miR-489-3p hsa-miR-5189-3p hsa-miR-135a-5p hsa-miR-3129-3p hsa-miR-409-3p hsa-miR-4667-3p hsa-miR-210-3p hsa-miR-3160-5p hsa-miR-7846-3p hsa-miR-548bb-3p hsa-miR-6514-3p hsa-miR-410-5p hsa-miR-4434 hsa-let-7d-5p hsa-miR-940 hsa-miR-6894-5p hsa-miR-4799-5p hsa-miR-4789-5p hsa-miR-6747-5p hsa-miR-5697 hsa-miR-6830-3p hsa-miR-6741-5p hsa-miR-376b-3p hsa-miR-4286
hsa-miR-519e-5p hsa-miR-144-5p hsa-miR-195-5p hsa-miR-29b-2-5p hsa-miR-4294 hsa-miR-4690-3p hsa-miR-371a-5p hsa-miR-7151-3p hsa-miR-429 hsa-miR-519b-5p hsa-miR-3926 hsa-miR-203b-3p hsa-miR-6752-3p hsa-miR-326 hsa-miR-3934-3p hsa-miR-5010-3p hsa-miR-2467-5p hsa-miR-3688-3p hsa-miR-1276 hsa-miR-3609 hsa-miR-3681-3p hsa-miR-7854-3p hsa-miR-4421 hsa-miR-6842-3p hsa-miR-6787-3p
hsa-miR-1343-5p hsa-miR-4538 hsa-miR-4687-5p hsa-miR-1244 hsa-miR-155-3p hsa-miR-6090 hsa-miR-4260 hsa-miR-6768-3p hsa-miR-628-5p hsa-miR-6811-3p hsa-miR-6778-5p hsa-miR-518e-5p hsa-miR-4442 hsa-miR-2392 hsa-miR-1251-3p hsa-miR-379-5p hsa-miR-8089 hsa-miR-323a-3p hsa-miR-548bb-5p hsa-miR-6839-3p hsa-miR-4536-5p hsa-miR-4424 hsa-miR-7110-5p hsa-miR-3922-5p hsa-miR-148b-3p
hsa-miR-6793-3p hsa-miR-3666 hsa-miR-373-5p hsa-miR-4425 hsa-miR-6083 hsa-miR-663a hsa-miR-676-5p hsa-miR-21-3p hsa-miR-4465 hsa-miR-6743-3p hsa-miR-5008-3p hsa-miR-4781-3p hsa-miR-4697-5p hsa-miR-8064 hsa-miR-3613-3p hsa-miR-4308 hsa-miR-4495 hsa-miR-320a-3p hsa-miR-3689f hsa-miR-6791-3p hsa-miR-4797-3p hsa-miR-200b-3p hsa-miR-6824-3p hsa-miR-6736-5p hsa-miR-5585-3p
hsa-miR-6756-5p hsa-miR-454-5p hsa-miR-302b-3p hsa-miR-487b-3p hsa-miR-4801 hsa-miR-221-5p hsa-miR-369-3p hsa-miR-3120-3p hsa-miR-520a-3p hsa-miR-1180-5p hsa-miR-122-5p hsa-miR-548d-5p hsa-miR-548an hsa-miR-608 hsa-miR-562 hsa-miR-3675-3p hsa-miR-873-5p hsa-miR-4659a-3p hsa-miR-6890-3p hsa-miR-1237-3p hsa-miR-4756-3p hsa-miR-1296-5p hsa-miR-3937 hsa-miR-7703 hsa-miR-6885-3p
hsa-miR-5586-5p hsa-miR-944 hsa-miR-6805-5p hsa-miR-125b-1-3p hsa-miR-4790-3p hsa-miR-4263 hsa-miR-508-3p hsa-miR-657 hsa-let-7b-3p hsa-miR-4275 hsa-miR-3911 hsa-miR-4313 hsa-miR-4496 hsa-miR-6819-3p hsa-miR-193b-3p hsa-miR-4458 hsa-miR-4762-5p hsa-miR-4279 hsa-miR-548z hsa-miR-1321 hsa-miR-6743-5p hsa-miR-6516-5p hsa-miR-495-3p hsa-miR-548v hsa-miR-4427
hsa-miR-223-5p hsa-miR-4716-5p hsa-miR-4689 hsa-miR-627-5p hsa-miR-759 hsa-miR-6789-5p hsa-miR-7849-3p hsa-miR-6851-3p hsa-miR-7847-3p hsa-miR-98-5p hsa-miR-454-3p hsa-miR-3908 hsa-miR-4660 hsa-miR-6763-3p hsa-miR-3679-3p hsa-miR-5003-3p hsa-miR-331-3p hsa-miR-30c-1-3p hsa-miR-501-5p hsa-miR-99a-3p hsa-miR-6782-5p hsa-miR-4306 hsa-miR-150-5p hsa-miR-548s hsa-miR-1200
hsa-miR-3667-5p hsa-miR-1292-3p hsa-miR-338-5p hsa-miR-302a-3p hsa-miR-16-5p hsa-miR-33a-3p hsa-miR-4328 hsa-miR-6507-5p hsa-miR-1537-5p hsa-let-7a-5p hsa-miR-4310 hsa-miR-329-3p hsa-miR-367-3p hsa-miR-605-3p hsa-miR-548ay-3p hsa-miR-6516-3p hsa-miR-7106-5p hsa-miR-6729-5p hsa-miR-548b-3p hsa-miR-1245b-3p hsa-miR-208a-5p hsa-miR-1298-5p hsa-miR-3164 hsa-miR-557 hsa-miR-107
hsa-miR-519d-3p hsa-miR-4765 hsa-miR-26b-5p hsa-miR-4269 hsa-miR-6514-5p hsa-miR-3686 hsa-miR-499b-3p hsa-miR-29c-3p hsa-miR-5196-3p hsa-miR-4646-5p hsa-miR-637 hsa-let-7a-2-3p hsa-miR-6862-3p hsa-miR-3691-5p hsa-miR-3196 hsa-miR-5582-3p hsa-miR-539-5p hsa-miR-651-3p hsa-miR-16-2-3p hsa-miR-573 hsa-miR-3919 hsa-miR-515-5p hsa-miR-548ah-5p hsa-miR-6828-5p hsa-miR-6833-5p
hsa-miR-7161-5p hsa-miR-4257 hsa-miR-4763-3p hsa-miR-3667-3p hsa-miR-3924 hsa-miR-6754-5p hsa-miR-342-3p hsa-miR-592 hsa-miR-4516 hsa-miR-106b-5p hsa-miR-8077 hsa-miR-3689e hsa-miR-6862-5p hsa-miR-4327 hsa-miR-7157-3p hsa-miR-3064-3p hsa-miR-196b-5p hsa-miR-6856-5p hsa-miR-520d-5p hsa-miR-4722-5p hsa-miR-7158-5p hsa-miR-548k hsa-miR-4511 hsa-miR-4668-3p hsa-miR-125b-5p
hsa-miR-8070 hsa-miR-30b-3p hsa-miR-8073 hsa-miR-6744-5p hsa-miR-6780b-3p hsa-miR-1255b-5p hsa-miR-4651 hsa-miR-126-5p hsa-miR-181b-3p hsa-miR-137-3p hsa-miR-154-3p hsa-miR-655-5p hsa-miR-8079 hsa-miR-6757-3p hsa-miR-7156-3p hsa-miR-1202 hsa-miR-888-3p hsa-miR-148a-3p hsa-miR-599 hsa-miR-548aq-5p hsa-miR-577 hsa-let-7f-2-3p hsa-miR-5698 hsa-miR-6867-3p hsa-miR-4268
hsa-miR-451b hsa-miR-6878-5p hsa-miR-500a-5p hsa-miR-4438 hsa-miR-4537 hsa-miR-512-5p hsa-miR-4659a-5p hsa-miR-580-3p hsa-miR-6888-3p hsa-miR-4288 hsa-miR-1468-3p hsa-miR-222-3p hsa-miR-8065 hsa-miR-21-5p hsa-miR-4797-5p hsa-miR-217-5p hsa-miR-520g-3p hsa-miR-20a-5p hsa-miR-146a-3p hsa-miR-4264 hsa-miR-1249-5p hsa-miR-4436b-5p hsa-miR-6843-3p hsa-miR-146a-5p hsa-miR-135b-5p
hsa-miR-182-5p hsa-miR-8053 hsa-miR-4666b hsa-miR-665 hsa-miR-503-5p hsa-miR-582-3p hsa-miR-4456

microRNA set: Axon guidance
